iModulon: 25 iModulon
Species: Methylotuvimicrobium buryatense 5GB1
Database: iModulonDB, dataset modulome
Category: Uncharacterized
Method: independent component analysis of an RNA expression compendium
Expression variance explained: 0.24%

Member genes:
- EQU24_RS00645
- EQU24_RS01445: ISAs1 family transposase [Replication, recombination and repair]
- EQU24_RS02055: TonB-dependent receptor [Inorganic ion transport and metabolism]
- EQU24_RS05785: ISAs1 family transposase [Replication, recombination and repair]
- EQU24_RS08845: type II toxin-antitoxin system HicB family antitoxin [Function unknown]
- EQU24_RS12090: hypothetical protein
- EQU24_RS15150: hypothetical protein
- EQU24_RS15155: DHA2 family efflux MFS transporter permease subunit [Inorganic ion transport and metabolism]
- EQU24_RS15160: efflux transporter outer membrane subunit [Cell wall/membrane/envelope biogenesis]
- EQU24_RS15165: HlyD family efflux transporter periplasmic adaptor subunit [Defense mechanisms]
